# cellular response to gonadotropin stimulus

Organism: Homo sapiens
Source: Gene Ontology annotations
Aspect: biological process
Evidence codes: IDA direct assay; IEA electronic annotation; IEP expression pattern; ISS sequence or structural similarity

Any process that results in a change in state or activity of a cell (in terms of movement, secretion, enzyme production, gene expression, etc.) as a result of a gonadotropin stimulus.

Genes annotated directly (6):
- LHCGR (luteinizing hormone/choriogonadotropin receptor): involved in, ISS; IEA
- NSMF (NMDA receptor synaptonuclear signaling and neuronal migration factor): involved in, ISS; IEA
- PAX8 (paired box 8): involved in, IDA PMID:15961562
- POR (cytochrome p450 oxidoreductase): involved in, IEA
- SLC5A5 (solute carrier family 5 member 5): involved in, IEP PMID:12021185
- WT1 (WT1 transcription factor): involved in, IDA PMID:15961562

Further genes annotated to more specific terms (11):
CCNA2 EDN1 EDNRA FSHR GATA1 GCLC GCLM INHBA NOTCH1 SCX TOP1

Identifier: GO:0071371
Synonyms: cellular response to gonadotrophin stimulus
Parent terms: is a cellular response to hormone stimulus; is a response to gonadotropin
Child terms with annotated genes: cellular response to human chorionic gonadotropin stimulus (2); cellular response to follicle-stimulating hormone stimulus (10); cellular response to luteinizing hormone stimulus (5)
